Organism: Homo sapiens
Source: Enrichr library Virus-Host PPI P-HIPSTer 2020
Set type: human proteins that interact, or are predicted to interact, with a virus or viral protein
Resource: http://phipster.org/

Genes (58):
- AP2A1 (adaptor related protein complex 2 subunit alpha 1)
- APP (amyloid beta precursor protein)
- ARHGEF4 (Rho guanine nucleotide exchange factor 4)
- ATM (ATM serine/threonine kinase)
- B2M (beta-2-microglobulin)
- BAG3 (BAG cochaperone 3)
- BRCA1 (BRCA1 DNA repair associated)
- CD8A (CD8 subunit alpha)
- CDK2 (cyclin dependent kinase 2)
- CSNK2A1 (casein kinase 2 alpha 1)
- CTNNB1 (catenin beta 1)
- EGFR (epidermal growth factor receptor)
- ENO1 (enolase 1)
- EP300 (EP300 lysine acetyltransferase)
- ERBB2 (erb-b2 receptor tyrosine kinase 2)
- ERBB3 (erb-b2 receptor tyrosine kinase 3)
- EZR (ezrin)
- FN1 (fibronectin 1)
- GRB2 (growth factor receptor bound protein 2)
- GRK2 (G protein-coupled receptor kinase 2)
- GSK3B (glycogen synthase kinase 3 beta)
- HLA-A (major histocompatibility complex, class I, A)
- HSPA5 (heat shock protein family A (Hsp70) member 5)
- IGSF8 (immunoglobulin superfamily member 8)
- ITGA4 (integrin subunit alpha 4)
- KIR3DS1 (killer cell immunoglobulin like receptor, three Ig domains and short cytoplasmic tail 1)
- LGALS1 (galectin 1)
- LILRB1 (leukocyte immunoglobulin like receptor B1)
- LILRB2 (leukocyte immunoglobulin like receptor B2)
- MSN (moesin)
- NFKB1 (nuclear factor kappa B subunit 1)
- NPM1 (nucleophosmin 1)
- PIK3R1 (phosphoinositide-3-kinase regulatory subunit 1)
- PSMB6 (proteasome 20S subunit beta 6)
- PSMB9 (proteasome 20S subunit beta 9)
- RELA (RELA proto-oncogene, NF-kB subunit)
- SFN (stratifin)
- SQSTM1 (sequestosome 1)
- SRC (SRC proto-oncogene, non-receptor tyrosine kinase)
- STAT1 (signal transducer and activator of transcription 1)
- STAT3 (signal transducer and activator of transcription 3)
- SUMO1 (small ubiquitin like modifier 1)
- SUMO2 (small ubiquitin like modifier 2)
- TARS1 (threonyl-tRNA synthetase 1)
- TERF1 (telomeric repeat binding factor 1)
- TERF2 (telomeric repeat binding factor 2)
- THBS1 (thrombospondin 1)
- TRIB3 (tribbles pseudokinase 3)
- TRIM21 (tripartite motif containing 21)
- UBC (ubiquitin C)
- UBD (ubiquitin like modifier D)
- VCAM1 (vascular cell adhesion molecule 1)
- YWHAB (tyrosine 3-monooxygenase/tryptophan 5-monooxygenase activation protein beta)
- YWHAE (tyrosine 3-monooxygenase/tryptophan 5-monooxygenase activation protein epsilon)
- YWHAG (tyrosine 3-monooxygenase/tryptophan 5-monooxygenase activation protein gamma)
- YWHAH (tyrosine 3-monooxygenase/tryptophan 5-monooxygenase activation protein eta)
- YWHAQ (tyrosine 3-monooxygenase/tryptophan 5-monooxygenase activation protein theta)
- YWHAZ (tyrosine 3-monooxygenase/tryptophan 5-monooxygenase activation protein zeta)

Gene set: Norovirus Hu/GII.4/Miranda/NSW850K/2011/AU VP1
